Organism: Macaca mulatta
Source: Gene Ontology annotations
Aspect: molecular function
Evidence codes: IBA biological aspect of ancestor; IEA electronic annotation

Genes annotated directly (5):
- SLC15A4 (solute carrier family 15 member 4): enables, IBA; IEA
- SLC38A5 (solute carrier family 38 member 5): enables, IEA
- SLC7A1 (solute carrier family 7 member 1): enables, IEA
- SLC38A3 (solute carrier family 38 member 3): enables, IBA; IEA
- SLC66A1 (solute carrier family 66 member 1): enables, IBA; IEA

GO term: L-histidine transmembrane transporter activity
Enables the transfer of L-histidine from one side of a membrane to the other. L-histidine is 2-amino-3-(1H-imidazol-4-yl)propanoic acid.
Identifier: GO:0005290
Parent terms: is a aromatic amino acid transmembrane transporter activity; is a basic amino acid transmembrane transporter activity; is a L-amino acid transmembrane transporter activity; is a azole transmembrane transporter activity
Child terms with annotated genes: L-histidine, sodium:proton antiporter activity (1)
